Organism: Drosophila melanogaster
Source: Alliance of Genome Resources curated wild-type expression

Genes expressed here (1):
- bi (bifid): (wandering third instar larval stage, in situ reporter) PMID:11850461

Further genes annotated to more specific terms (5):
- hth (homothorax)
- pros (prospero)
- Rh3 (Rhodopsin 3)
- Rh4 (Rhodopsin 4)
- Rh6 (Rhodopsin 6)

Structure: dorsal margin photoreceptor cell
Any eye photoreceptor cell (FBbt:00006009) that is part of some dorsal margin ommatidium (FBbt:02000000).
Identifier: FBbt:00004207
Parent terms: is a eye photoreceptor cell; part of dorsal margin ommatidium
Child terms with annotated genes: dorsal margin photoreceptor cell R8 (4); dorsal margin photoreceptor cell R7 (3)
